GO term: phosphoglucomutase activity
Species: Xenopus tropicalis
Database: Gene Ontology annotations
Description: Catalysis of the reaction: alpha-D-glucose 1-phosphate = alpha-D-glucose 6-phosphate.
Identifier: GO:0004614
Parent terms: is a intramolecular phosphotransferase activity
Aspect: molecular function
Evidence codes: IBA biological aspect of ancestor; IEA electronic annotation

Genes annotated directly (3):
- pgm1 (phosphoglucomutase 1): enables, IEA
- pgm2 (phosphoglucomutase 2): enables, IEA
- pgm2l1 (phosphoglucomutase 2-like 1): enables, IEA

Shown not to apply (1):
- pgm5 (phosphoglucomutase 5): enables, IBA
